# KLF8

Organism: Homo sapiens
Source: miEAA, TransmiR Transcription factors precursor

microRNAs (2):
hsa-mir-132, hsa-mir-141
